Set: bisperoxovanadium
Species: Homo sapiens
Database: Harmonizome dataset CTD Gene-Chemical Interactions
Link: http://ctdbase.org/detail.go?type=chem&acc=C472777
Set type: chemical
Association: gene-chemical associations by manual literature curation
Measurement: association by literature curation

Genes (10):
- PTPN6 (protein tyrosine phosphatase non-receptor type 6)
- LAT (linker for activation of T cells)
- KIT (KIT proto-oncogene, receptor tyrosine kinase)
- NFKBIA (NFKB inhibitor alpha)
- LCK (LCK proto-oncogene, Src family tyrosine kinase)
- ZAP70 (zeta chain of T cell receptor associated protein kinase 70)
- NFATC2 (nuclear factor of activated T cells 2)
- LAMP2 (lysosome associated membrane protein 2)
- PTPN2 (protein tyrosine phosphatase non-receptor type 2)
- RELA (RELA proto-oncogene, NF-kB subunit)
